Organism: Homo sapiens
Source: Harmonizome dataset COMPARTMENTS Text-mining Protein Localization Evidence Scores
Set type: cellular component
Association: protein-cellular component associations from automated text-mining of biomedical literature
Measurement: association by text-mining

Genes (130):
GP2 CCK SYCN REG1A RAB3D PNLIP REG3A CTSB VAMP8 CELA1 CELA3B AMY2A TMPRSS15 UMOD PRSS1 DPEP3 DPEP2 GCG UBQLN3 DMBT1 ETV6 STX4 RAB27B INS PLA2G1B
PPY SPINK1 STX3 TBC1D10B CEL STX2 SST AQP12A VAMP1 VAMP2 CCKAR ITPRID2 CPB1 ZG16B REG1B AQP1 TPD52 GAST GRP RGS19 DPEP1 CPA6 ANXA13 BHLHA15 ACP3
ENTPD1 SYP RAB26 CTRB2 RAB15 TBC1D10A STXBP3 ANXA4 SNAP23 USE1 RAB3A CLPS TALDO1 SLC30A2 CTRB1 ENO2 TRAP1 KCNK6 RBM23 PRSS3 VIP SRGN RAP2B AQP11 PRSS58
AZGP1 ENTPD8 NSF SAR1A ARF3 RAB1B VPS33B GNAQ MTA1 SH3PXD2B RASGRF1 C1QBP RAB28 CHGA SRRM1 PTF1A MYO5C SYPL1 TMED10 DNAJC5 ENTPD3 SEC23A VMP1 CPD MRPL13
PDE1A RAB11A AFP KRT7 KCNQ1 GH1 VAMP3 ENGASE CHN2 ALB EEA1 POMC GGT2P SCARF1 NT5E PCCA RAB8A LIPA PCSK1 PDX1 POU2F3 GGT1 SEC23B ITPR2 SBDS
KTN1 SYT3 TGOLN2 CSN1S1 RAP1GAP

Gene list: zymogen granule
A membrane-bounded, cytoplasmic secretory granule found in enzyme-secreting cells and visible by light microscopy. Contain zymogen, an inactive enzyme precursor, often of a digestive enzyme. (Gene Ontology, GO_0042588)
